Organism: Nakaseomyces glabratus CBS 138
Source: Gene Ontology annotations
Aspect: biological process
Evidence codes: IEA electronic annotation

Genes annotated directly (2):
- CAGL0G03047g: acts upstream of or within, IEA
- RHO1 (Rho family GTPase RHO1): acts upstream of or within, IEA

GO term: positive regulation of primary cell septum biogenesis
Any process that activates or increases the frequency, rate or extent of primary cell septum biogenesis.
Identifier: GO:1905758
Parent terms: is a positive regulation of cellular component biogenesis; is a positive regulation of mitotic cytokinetic process; is a regulation of primary cell septum biogenesis
Regulates: positively regulates primary cell septum biogenesis
